Set: Crouzon syndrome
Species: Homo sapiens
Database: Enrichr library Rare Diseases GeneRIF Gene Lists
Set type: genes associated with a disease
Resource: https://www.ncbi.nlm.nih.gov/gene/about-generif

Genes (75):
ALX4, ANKH, ASXL2, BMP2, CAMK2A, CCNL2, CCNQ, CDK10, CNBP, COL4A2, COLEC11, DHODH, DNAH5, EDNRA, EFNB1, EFTUD2, EIF4A3, ESCO2, EVC2, EYA1, FAM20C, FGF2, FGF8, FGFR1, FGFR2,
FGFR3, FOXC1, FOXL2, FOXP1, FREM1, GHS, GJA1, GLI3, GRB2, GSC, HDAC8, HMG20B, HOXA2, IGBP1, LMBR1, MAGEL2, MASP1, MID1, MIR93, MTOR, MYH3, MYT1, NALCN, NDNF, NOP56,
OTX2, PDPK1, PITX2, POLR1A, POLR1C, POLR1D, PPP2CA, PTPN11, RAB23, RAD21, RBSN, RPS28, SALL1, SF3B4, SIX1, SIX6, SPECC1L, TCOF1, TGFBR2, TNNI2, TP53, TSR2, TWIST2, TXNL4A, ZSWIM6
